Organism: Homo sapiens
Source: Enrichr library Rare Diseases AutoRIF ARCHS4 Predictions
Set type: genes associated with a disease
Resource: https://amp.pharm.mssm.edu/geneshot/

Genes (200):
ABCD1, ADA2, ADAM8, ADORA2A, AMPD3, ANXA11, AOAH, AP5B1, APOBR, ARAP1, ARHGAP27, ARHGAP30, ARHGAP4, ARHGAP45, ARHGEF2, ARID5A, ARRB2, BCL3, C1QA, C1QC, C3AR1, C5AR1, CAPZB, CCR1, CCR5,
CCRL2, CD14, CD163, CD274, CD4, CD40, CD53, CD68, CEBPB, CH507-9B2.1, CHMP4B, CREG1, CSF1R, CSK, CTDSP1, CTSB, CTSH, CTSS, CTSZ, CYBA, CYTH1, CYTH4, DHX58, DRAM1, EFHD2,
EHBP1L1, EHD1, ELF4, ELL, EMILIN2, FCER1G, FCGRT, FERMT3, FMNL1, FTL, FURIN, GAK, GBP2, GMIP, GNAI2, GPR132, GPR84, GPSM3, GRAMD1A, GRINA, GRK2, GRN, HCK, HCLS1, HELZ2,
HLA-A, HLA-B, HLA-E, ICAM1, IFI30, IFNGR2, IL10RA, IL1RN, IL4R, IRF5, IRF7, ITGAX, KCNQ1, LAMP1, LAP3, LAPTM5, LCP2, LGALS9, LILRB1, LILRB2, LILRB3, LILRB4, LITAF, LRP10, LSP1,
LYN, MAN2B1, MAP2K3, MAPKAPK2, METRNL, MGAT1, MMP19, MOB3C, MSC, MVP, MX2, MYO1G, MYO9B, NCF1, NCF1C, NCF2, NFKB1, NFKB2, NFKBIE, NINJ1, NOD2, NPL, NUCB1, OASL, OGFR,
OSCAR, PARP10, PARP12, PFKFB3, PIK3AP1, PIK3R5, PILRA, PIM3, PLAUR, PLEKHM2, PLEKHO1, PLEKHO2, PML, PPM1M, PPP1R18, PRKCD, PSAP, PTPN1, PTPN6, RAB35, RAB7B, RAPGEF1, RASSF5, RELB, RHOG,
RIN3, RNF19B, RPS6KA1, SBNO2, SECTM1, SH3BP1, SIGLEC1, SIGLEC9, SIRPA, SLAMF7, SLC15A3, SLC2A6, SLC43A2, SOCS1, SOCS3, SPHK1, SPI1, SQOR, SRC, STAB1, STAT5A, STAT6, STK40, STX11, STXBP2,
TAP1, TBC1D2B, TCIRG1, TGFB1, THEMIS2, TICAM1, TLR2, TMBIM1, TMEM127, TNFAIP2, TNFRSF14, TNFRSF1B, TNIP1, TOM1, TPP1, TRAF1, TRIM25, TYK2, TYMP, TYROBP, UNC93B1, VASP, VAV1, WAS, ZC3H12A

Gene set: Kikuchi disease
